PMC2774277-pone.0007856.s004.xls-DOWN E7-E10-Unnamed 2
Homo sapiens, Enrichr library Rummagene signatures

Study: PMC2774277
Set type: gene sets mined from supplementary tables of open-access papers
Resource: https://rummagene.com/

Labelled down (24):
LTF, IWS1, EPHA3, TSR1, TRIP13, SLC1A3, SREK1, MCPH1, GSTA2, DCLRE1A, KIF18A, UGCG, OLFM1, VEGFD, COL4A2, MTIF2, GAS2, GSTA5, CENPL, TPD52L1, GSTA3, WDR77, GSTA1, MIS18A
